Organism: Xenopus laevis
Source: Alliance of Genome Resources disease annotations
Evidence codes: IEA electronic annotation

Associated genes (77):
- gpx1.L (glutathione peroxidase 1 L homeolog): marker via orthology, IEA based on GPX1 (Hsa)
- fgf7.L (fibroblast growth factor 7 L homeolog): marker via orthology, IEA based on FGF7 (Hsa)
- vipr1.S (vasoactive intestinal peptide receptor 1 S homeolog): marker via orthology, IEA based on VIPR1 (Hsa)
- selp.L (selectin P L homeolog): marker via orthology, IEA based on SELP (Hsa)
- cxcr4.L (C-X-C motif chemokine receptor 4 L homeolog): marker via orthology, IEA based on CXCR4 (Hsa)
- chrna7.S (cholinergic receptor, nicotinic alpha 7 S homeolog): marker via orthology, IEA based on CHRNA7 (Hsa)
- sell.L (selectin L L homeolog): implicated via orthology, IEA based on SELL (Hsa)
- igf2.L (insulin like growth factor 2 L homeolog): marker via orthology, IEA based on IGF2 (Hsa)
- f2.S (coagulation factor II, thrombin S homeolog): marker via orthology, IEA based on F2 (Hsa)
- kdr.S (kinase insert domain receptor S homeolog): marker via orthology, IEA based on KDR (Hsa)
- npsr1.L (neuropeptide S receptor 1 L homeolog): implicated via orthology, IEA based on NPSR1 (Hsa)
- ptger4.S (prostaglandin E receptor 4 S homeolog): implicated via orthology, IEA based on PTGER4 (Hsa)
- col1a1.S (collagen, type I, alpha 1 S homeolog): marker via orthology, IEA based on COL1A1 (Hsa)
- col6a3.L (collagen type VI alpha 3 chain L homeolog): marker via orthology, IEA based on COL6A3 (Hsa)
- brinp3.L (bone morphogenetic protein/retinoic acid inducible neural-specific 3 L homeolog): marker via orthology, IEA based on BRINP3 (Hsa)
- igf1r.S (insulin like growth factor 1 receptor S homeolog): marker via orthology, IEA based on IGF1R (Hsa)
- duox2.S (dual oxidase 2 S homeolog): marker via orthology, IEA based on DUOX2 (Hsa)
- tnf.S (tumor necrosis factor S homeolog): marker via orthology, IEA based on TNF (Hsa)
- selp.S (selectin P S homeolog): marker via orthology, IEA based on SELP (Hsa)
- apln.S (apelin S homeolog): marker via orthology, IEA based on APLN (Hsa)
- vegfa.S (vascular endothelial growth factor A S homeolog): marker via orthology, IEA based on VEGFA (Hsa)
- igf1r.L (insulin like growth factor 1 receptor L homeolog): marker via orthology, IEA based on IGF1R (Hsa)
- alpi.2.L (alkaline phosphatase, intestinal, gene 2 L homeolog): marker via orthology, IEA based on ALPI (Hsa)
- brinp3.S (bone morphogenetic protein/retinoic acid inducible neural-specific 3 S homeolog): marker via orthology, IEA based on BRINP3 (Hsa)
- vip.L (vasoactive intestinal peptide L homeolog): marker via orthology, IEA based on VIP (Hsa)
- chrna7.L (cholinergic receptor, nicotinic alpha 7 L homeolog): marker via orthology, IEA based on CHRNA7 (Hsa)
- htra1.S (htra serine peptidase 1 S homeolog): marker via orthology, IEA based on HTRA1 (Hsa)
- mtrr.L (5-methyltetrahydrofolate-homocysteine methyltransferase reductase L homeolog): implicated via orthology, IEA based on MTRR (Hsa)
- jak2.L (Janus kinase 2 (a protein tyrosine kinase) L homeolog): implicated via orthology, IEA based on JAK2 (Hsa)
- hnmt.L (histamine N-methyltransferase L homeolog): marker via orthology, IEA based on HNMT (Hsa)
- gpx2.L (glutathione peroxidase 2 L homeolog): marker via orthology, IEA based on GPX2 (Hsa)
- col6a3.S (collagen type VI alpha 3 chain S homeolog): marker via orthology, IEA based on COL6A3 (Hsa)
- apln.L (apelin L homeolog): marker via orthology, IEA based on APLN (Hsa)
- cxcr3.L (C-X-C motif chemokine receptor 3 L homeolog): marker via orthology, IEA based on CXCR3 (Hsa)
- slc11a1.L (solute carrier family 11 member 1 L homeolog): implicated via orthology, IEA based on SLC11A1 (Hsa)
- cyp24a1.S (cytochrome P450 family 24 subfamily A member 1 S homeolog): implicated via orthology, IEA based on CYP24A1 (Hsa)
- cd40.L (CD40 molecule, TNF receptor superfamily member 5 L homeolog): marker via orthology, IEA based on CD40 (Hsa)
- adipoq.L (adiponectin, C1Q and collagen domain containing L homeolog): marker via orthology, IEA based on ADIPOQ (Hsa)
- apoa4.L (apolipoprotein A4 L homeolog): implicated via orthology, IEA based on APOA4 (Hsa)
- gpx1.S (glutathione peroxidase 1 S homeolog): marker via orthology, IEA based on GPX1 (Hsa)
- esr2.L (estrogen receptor 2 L homeolog): marker via orthology, IEA based on ESR2 (Hsa)
- cyp24a1.L (cytochrome P450 family 24 subfamily A member 1 L homeolog): implicated via orthology, IEA based on CYP24A1 (Hsa)
- htra1.L (htra serine peptidase 1 L homeolog): marker via orthology, IEA based on HTRA1 (Hsa)
- vipr1.L (vasoactive intestinal peptide receptor 1 L homeolog): marker via orthology, IEA based on VIPR1 (Hsa)
- hspa4.S (heat shock protein family A (Hsp70) member 4 S homeolog): marker via orthology, IEA based on HSPA4 (Hsa)
- cxcr3.S (C-X-C motif chemokine receptor 3 S homeolog): marker via orthology, IEA based on CXCR3 (Hsa)
- jak2.S (Janus kinase 2 (a protein tyrosine kinase) S homeolog): implicated via orthology, IEA based on JAK2 (Hsa)
- il10.S (interleukin 10 S homeolog): marker via orthology, IEA based on IL10 (Hsa)
- aqp7.S (aquaporin 7 S homeolog): marker via orthology, IEA based on AQP7 (Hsa)
- apoa4.S (apolipoprotein A4 S homeolog): implicated via orthology, IEA based on APOA4 (Hsa)
- sell.S (selectin L S homeolog): implicated via orthology, IEA based on SELL (Hsa)
- ptger4.L (prostaglandin E receptor 4 L homeolog): implicated via orthology, IEA based on PTGER4 (Hsa)
- gstm1.S (glutathione S-transferase mu 1 S homeolog): implicated via orthology, IEA based on GSTM1 (Hsa)
- adipoq.S (adiponectin, C1Q and collagen domain containing S homeolog): marker via orthology, IEA based on ADIPOQ (Hsa)
- gpx2.S (glutathione peroxidase 2 S homeolog): marker via orthology, IEA based on GPX2 (Hsa)
- vip.S (vasoactive intestinal peptide S homeolog): marker via orthology, IEA based on VIP (Hsa)
- gc.S (group-specific component (vitamin D binding protein) S homeolog): implicated via orthology, IEA based on GC (Hsa)
- hnmt.S (histamine N-methyltransferase S homeolog): marker via orthology, IEA based on HNMT (Hsa)
- stat3.L (signal transducer and activator of transcription 3 gene 1 L homeolog): implicated via orthology, IEA based on STAT3 (Hsa)
- gstt1.L (glutathione S-transferase theta 1 L homeolog): implicated via orthology, IEA based on GSTT1 (Hsa)
- tnf.L (tumor necrosis factor L homeolog): marker via orthology, IEA based on TNF (Hsa)
- duox2.L (dual oxidase 2 L homeolog): marker via orthology, IEA based on DUOX2 (Hsa)
- alpi.L (alkaline phosphatase, intestinal, gene 1 L homeolog): marker via orthology, IEA based on ALPI (Hsa)
- cdkn1a.L (cyclin-dependent kinase inhibitor 1A L homeolog): marker via orthology, IEA based on CDKN1A (Hsa)
- vegfa.L (vascular endothelial growth factor A L homeolog): marker via orthology, IEA based on VEGFA (Hsa)
- col1a1.L (collagen, type I, alpha 1 L homeolog): marker via orthology, IEA based on COL1A1 (Hsa)
- igf2.S (insulin like growth factor 2 S homeolog): marker via orthology, IEA based on IGF2 (Hsa)
- acsm3.L (acyl-CoA synthetase medium chain family member 3 L homeolog): marker via orthology, IEA based on ACSM3 (Hsa)
- hspa4.L (heat shock protein family A (Hsp70) member 4 L homeolog): marker via orthology, IEA based on HSPA4 (Hsa)
- cdkn1a.S (cyclin-dependent kinase inhibitor 1A S homeolog): marker via orthology, IEA based on CDKN1A (Hsa)
- kdr.L (kinase insert domain receptor L homeolog): marker via orthology, IEA based on KDR (Hsa)
- cd40.S (CD40 molecule, TNF receptor superfamily member 5 S homeolog): marker via orthology, IEA based on CD40 (Hsa)
- cxcr4.S (C-X-C motif chemokine receptor 4 S homeolog): marker via orthology, IEA based on CXCR4 (Hsa)
- aqp7.L (aquaporin 7 L homeolog): marker via orthology, IEA based on AQP7 (Hsa)
- f2.L (coagulation factor II, thrombin L homeolog): marker via orthology, IEA based on F2 (Hsa)
- fgf7.S (fibroblast growth factor 7 S homeolog): marker via orthology, IEA based on FGF7 (Hsa)
- il10.L (interleukin 10 L homeolog): marker via orthology, IEA based on IL10 (Hsa)

Disease: ulcerative colitis
A colitis that is predominantly confined to the mucosa located in colon and includes characteristic ulcers, or open sores.
Identifier: DOID:8577
Synonyms: colitis gravis; Idiopathic Proctocolitis; inflammatory bowel disease, ulcerative colitis type
Parent terms: is a autoimmune disease of gastrointestinal tract; is a colitis; is a primary immunodeficiency disease
